Dicloxacillin sodium
Homo sapiens, DSigDB

Evidence: approved drug, PubChem bioassay activity

Targets (3):
- ABCB1 (ATP binding cassette subfamily B member 1)
- ADAM10 (ADAM metallopeptidase domain 10)
- ADAM17 (ADAM metallopeptidase domain 17)
